Gene set: TG(20:1(11Z)/20:3n6/18:4(6Z,9Z,12Z,15Z))
Species: Homo sapiens
Database: Harmonizome dataset HMDB Metabolites of Enzymes
Link: http://www.hmdb.ca/metabolites/HMDB50655
Set type: metabolite
Association: protein-metabolite associations by manual literature curation
Measurement: association by literature curation

Genes (34):
- APOA1 (apolipoprotein A1)
- APOA4 (apolipoprotein A4)
- APOA5 (apolipoprotein A5)
- APOB (apolipoprotein B)
- APOC3 (apolipoprotein C3)
- APOE (apolipoprotein E)
- CD36 (CD36 molecule (CD36 blood group))
- CEL (carboxyl ester lipase)
- CES1 (carboxylesterase 1)
- CETP (cholesteryl ester transfer protein)
- CPT1A (carnitine palmitoyltransferase 1A)
- CPT1B (carnitine palmitoyltransferase 1B)
- CPT2 (carnitine palmitoyltransferase 2)
- DGAT1 (diacylglycerol O-acyltransferase 1)
- DGAT2 (diacylglycerol O-acyltransferase 2)
- LIPA (lipase A, lysosomal acid type)
- LIPC (lipase C, hepatic type)
- LIPE (lipase E, hormone sensitive type)
- LIPF (lipase F, gastric type)
- LIPG (lipase G, endothelial type)
- LPL (lipoprotein lipase)
- MGLL (monoglyceride lipase)
- MOGAT1 (monoacylglycerol O-acyltransferase 1)
- MOGAT2 (monoacylglycerol O-acyltransferase 2)
- MOGAT3 (monoacylglycerol O-acyltransferase 3)
- MTTP (microsomal triglyceride transfer protein)
- P4HB (prolyl 4-hydroxylase subunit beta)
- PLB1 (phospholipase B1)
- PNLIP (pancreatic lipase)
- PNLIPRP1 (pancreatic lipase related protein 1)
- PNLIPRP2 (pancreatic lipase related protein 2 (gene/pseudogene))
- PNPLA3 (patatin like domain 3, 1-acylglycerol-3-phosphate O-acyltransferase)
- PNPLA4 (patatin like domain 4, phospholipase and triacylglycerol lipase)
- SLC27A1 (solute carrier family 27 member 1)
